ectopic pharyngeal arch
Mus musculus, Mouse Genome Informatics, Mammalian Phenotype annotations of single-gene genotypes

abnormal location of any of the transient structures of the embryo resulting in misplaced regions of the head, neck and/or ears

Identifier: MP:0010396
Synonyms: ectopic branchial arch
Parent terms: is a abnormal pharyngeal arch morphology

Genes whose perturbation gives this phenotype (1):
- Mafb (MAF bZIP transcription factor B): Mafb<kr>/Mafb<kr> PMID:8100767
